GO term: N-acylsphingosine galactosyltransferase activity
Species: Xenopus tropicalis
Database: Gene Ontology annotations
Description: Catalysis of the reaction: N-acylsphing-4-enine + UDP-alpha-D-galactose = a beta-D-galactosyl-(1<->1')-N-acylsphing-4-enine + H+ + UDP.
Identifier: GO:0003851
Synonyms: 2-hydroxyacylsphingosine 1-beta-galactosyltransferase activity
Parent terms: is a UDP-galactosyltransferase activity
Aspect: molecular function
Evidence codes: IBA biological aspect of ancestor; IEA electronic annotation

Genes annotated directly (1):
- ugt8 (UDP glycosyltransferase 8): enables, IEA; IBA
